# Fetal Development-L2-Lung-Megakaryocytes

Organism: Homo sapiens
Source: Enrichr library Azimuth 2023
Set type: marker genes of a cell type
Resource: https://azimuth.hubmapconsortium.org/

Genes (9):
- LGALSL (galectin like)
- PPBP (pro-platelet basic protein)
- GP1BA (glycoprotein Ib platelet subunit alpha)
- CTTN (cortactin)
- TUBB1 (tubulin beta 1 class VI)
- GP9 (glycoprotein IX platelet)
- ITGA2B (integrin subunit alpha 2b)
- PF4 (platelet factor 4)
- HLA-A (major histocompatibility complex, class I, A)
